Cul4A-RING E3 ubiquitin ligase complex (GO:0031464)
Homo sapiens, miEAA, GO Annotations indirect mature

microRNAs (288):
hsa-miR-548h-3p hsa-miR-3660 hsa-miR-675-5p hsa-miR-4672 hsa-miR-3658 hsa-miR-221-5p hsa-miR-218-5p hsa-miR-4286 hsa-miR-4789-3p hsa-miR-30c-5p hsa-miR-380-5p hsa-miR-106a-5p hsa-miR-190a-5p hsa-miR-1909-5p hsa-miR-3199 hsa-miR-8052 hsa-miR-3192-5p hsa-miR-939-5p hsa-miR-153-3p hsa-miR-603 hsa-miR-548am-5p hsa-miR-548x-3p hsa-miR-151a-3p hsa-miR-7852-3p hsa-miR-4314
hsa-miR-1185-5p hsa-miR-548ad-5p hsa-miR-6763-5p hsa-miR-451b hsa-miR-34a-5p hsa-miR-148a-3p hsa-miR-548h-5p hsa-miR-877-5p hsa-miR-149-5p hsa-miR-362-3p hsa-miR-615-3p hsa-miR-4646-5p hsa-miR-93-5p hsa-miR-329-5p hsa-miR-181a-5p hsa-miR-642a-5p hsa-miR-98-3p hsa-miR-544a hsa-miR-9-5p hsa-miR-548o-5p hsa-miR-4453 hsa-miR-320b hsa-miR-194-5p hsa-miR-521 hsa-miR-548i
hsa-miR-4696 hsa-miR-4476 hsa-miR-548w hsa-miR-651-3p hsa-miR-758-5p hsa-miR-6077 hsa-miR-6514-5p hsa-miR-365b-5p hsa-miR-204-3p hsa-miR-5694 hsa-miR-30d-3p hsa-miR-1185-2-3p hsa-miR-6501-3p hsa-miR-142-3p hsa-miR-619-5p hsa-miR-548ab hsa-miR-6738-3p hsa-miR-6879-5p hsa-miR-570-5p hsa-miR-4653-3p hsa-miR-892c-3p hsa-miR-516a-3p hsa-miR-3941 hsa-miR-26a-5p hsa-miR-548am-3p
hsa-let-7b-3p hsa-miR-2276-3p hsa-miR-548j-5p hsa-miR-5701 hsa-miR-34c-5p hsa-miR-4700-3p hsa-miR-3175 hsa-miR-4748 hsa-miR-559 hsa-miR-548au-5p hsa-miR-103a-3p hsa-miR-4772-3p hsa-miR-196a-3p hsa-miR-4538 hsa-miR-196a-5p hsa-miR-6792-3p hsa-miR-4700-5p hsa-miR-222-3p hsa-miR-5191 hsa-miR-520f-3p hsa-miR-192-5p hsa-miR-4439 hsa-miR-1304-3p hsa-miR-1-3p hsa-miR-8485
hsa-miR-187-5p hsa-miR-193b-3p hsa-miR-6735-5p hsa-miR-4790-3p hsa-miR-148b-3p hsa-miR-2355-5p hsa-miR-8063 hsa-let-7d-5p hsa-miR-548c-5p hsa-miR-3147 hsa-miR-4513 hsa-miR-1180-3p hsa-miR-335-3p hsa-miR-24-3p hsa-miR-519e-3p hsa-miR-4691-5p hsa-miR-5088-3p hsa-miR-548ai hsa-miR-4330 hsa-miR-7162-5p hsa-miR-4526 hsa-miR-6875-3p hsa-miR-5696 hsa-miR-18a-5p hsa-miR-548aq-3p
hsa-miR-548as-5p hsa-miR-3688-3p hsa-miR-429 hsa-miR-515-3p hsa-miR-548ap-5p hsa-miR-323a-3p hsa-miR-516b-3p hsa-miR-186-3p hsa-miR-98-5p hsa-miR-374a-3p hsa-miR-1265 hsa-let-7f-1-3p hsa-miR-152-3p hsa-let-7a-3p hsa-miR-548ah-3p hsa-miR-4432 hsa-miR-590-3p hsa-miR-6768-5p hsa-miR-30a-3p hsa-miR-302c-3p hsa-miR-137-3p hsa-miR-548ak hsa-miR-548ag hsa-miR-548ae-3p hsa-miR-3912-5p
hsa-miR-548ar-5p hsa-miR-6825-5p hsa-miR-4676-3p hsa-miR-1303 hsa-miR-106b-5p hsa-miR-6774-5p hsa-miR-3148 hsa-miR-633 hsa-miR-635 hsa-let-7f-2-3p hsa-miR-5581-3p hsa-miR-548n hsa-miR-561-3p hsa-miR-548j-3p hsa-miR-3616-3p hsa-miR-449b-5p hsa-miR-514a-5p hsa-miR-2277-3p hsa-miR-2276-5p hsa-miR-6857-3p hsa-miR-182-5p hsa-miR-122b-5p hsa-miR-548b-5p hsa-miR-548ac hsa-miR-4728-5p
hsa-miR-4276 hsa-miR-326 hsa-miR-203a-5p hsa-miR-3140-3p hsa-miR-200c-3p hsa-miR-548a-5p hsa-miR-8089 hsa-miR-16-5p hsa-miR-1910-3p hsa-miR-195-5p hsa-miR-7-5p hsa-miR-4742-5p hsa-miR-27b-3p hsa-miR-548bb-3p hsa-miR-548v hsa-miR-155-5p hsa-miR-219b-5p hsa-miR-186-5p hsa-miR-1260b hsa-miR-33b-3p hsa-miR-3150a-3p hsa-miR-6866-5p hsa-miR-23b-3p hsa-miR-548ba hsa-miR-5197-3p
hsa-miR-6883-5p hsa-miR-138-1-3p hsa-miR-221-3p hsa-miR-6777-3p hsa-miR-6506-5p hsa-miR-196b-5p hsa-miR-493-3p hsa-miR-324-5p hsa-miR-4645-3p hsa-miR-6749-3p hsa-miR-4685-3p hsa-miR-26b-5p hsa-miR-4282 hsa-miR-4287 hsa-miR-144-3p hsa-miR-452-5p hsa-miR-365a-5p hsa-miR-3679-5p hsa-miR-8060 hsa-miR-6511a-5p hsa-miR-302f hsa-miR-215-5p hsa-miR-4789-5p hsa-miR-329-3p hsa-miR-4632-5p
hsa-miR-92a-3p hsa-miR-15a-5p hsa-miR-548z hsa-miR-4740-5p hsa-miR-548ay-5p hsa-miR-6855-3p hsa-miR-548aj-3p hsa-miR-548d-3p hsa-miR-3605-5p hsa-miR-548d-5p hsa-miR-30a-5p hsa-miR-4743-3p hsa-miR-563 hsa-miR-4652-3p hsa-miR-4436b-3p hsa-miR-6793-3p hsa-miR-449a hsa-miR-548ae-5p hsa-miR-4729 hsa-miR-149-3p hsa-miR-188-3p hsa-miR-548b-3p hsa-miR-4463 hsa-miR-548y hsa-miR-141-5p
hsa-miR-1267 hsa-miR-5187-3p hsa-miR-6847-5p hsa-miR-148a-5p hsa-miR-7151-5p hsa-miR-448 hsa-miR-4802-5p hsa-miR-888-3p hsa-miR-30e-3p hsa-miR-455-5p hsa-miR-877-3p hsa-miR-3133 hsa-miR-1261 hsa-miR-6734-3p hsa-miR-4511 hsa-miR-6876-5p hsa-miR-548aq-5p hsa-miR-15b-5p hsa-miR-367-5p hsa-miR-548bb-5p hsa-miR-7843-5p hsa-miR-4667-5p hsa-miR-1288-5p hsa-miR-4255 hsa-miR-1185-1-3p
hsa-miR-1343-5p hsa-miR-941 hsa-let-7b-5p hsa-miR-3200-3p hsa-miR-3136-5p hsa-miR-330-5p hsa-miR-1827 hsa-miR-4257 hsa-miR-200b-3p hsa-miR-6892-3p hsa-miR-4464 hsa-miR-548m hsa-miR-6785-5p
